Organism: Homo sapiens
Source: miEAA, miRWalk GO mature

microRNAs (12):
hsa-miR-124-3p hsa-miR-130b-3p hsa-miR-148a-3p hsa-miR-16-5p hsa-miR-17-5p hsa-miR-18a-3p hsa-miR-193b-3p hsa-miR-26b-5p hsa-miR-34a-5p hsa-miR-484 hsa-miR-93-5p hsa-miR-98-5p

microRNA set: GO0004000 adenosine deaminase activity
